omphalocele
Xenopus tropicalis, Alliance of Genome Resources disease annotations

A physical disorder characterized by a defect in the development of the abdominal wall muscles, resulting in the intestines, liver and other organs to remain outside of the abdomen in a sac.

Identifier: DOID:0060327
Synonyms: exomphalos; omphalocoele
Parent terms: is a physical disorder; is a Anatomical Pathological Conditions
Evidence codes: IEA electronic annotation

Associated genes (1):
- lrp1 (LDL receptor related protein 1): implicated via orthology, IEA based on Lrp1 (Mmu)
